increased dentate gyrus size
Mus musculus, Mouse Genome Informatics, Mammalian Phenotype annotations of single-gene genotypes

greater size of one of two interlocking gyri of the hippocampus formation that contains granule cells, which project to the pyramidal cells and interneurons of the CA3 region of the ammon gyrus

Identifier: MP:0012459
Synonyms: enlarged dentate gyrus
Parent terms: is a abnormal dentate gyrus morphology

Genes whose perturbation gives this phenotype (1):
- Iqsec2 (IQ motif and Sec7 domain 2): Iqsec2<em1Csbg>/Iqsec2<+> PMID:31439632
